# translation elongation factor binding

Organism: Canis lupus familiaris
Source: Gene Ontology annotations
Aspect: molecular function
Evidence codes: IBA biological aspect of ancestor

Binding to a translation elongation factor, any polypeptide factor involved in the peptide elongation in ribosome-mediated translation.

Genes annotated directly (1):
- ZPR1 (ZPR1 zinc finger): enables, IBA

Identifier: GO:0061770
Parent terms: is a protein binding
